GO term: regulation of synaptic membrane adhesion
Species: Mus musculus
Database: Gene Ontology annotations
Description: Any process that modulates the frequency, rate or extent of adhesion between pre- and post-synaptic membranes.
Identifier: GO:0099179
Synonyms: regulation of synapse adhesion between pre- and post-synapse
Parent terms: is a regulation of cell-cell adhesion; is a regulation of synapse organization
Regulates: regulates synaptic membrane adhesion
Aspect: biological process
Evidence codes: EXP inferred from experiment; IDA direct assay; IEA electronic annotation; IEP expression pattern; IMP mutant phenotype; ISO sequence orthology

Genes annotated directly (7):
- Lrfn3 (leucine rich repeat and fibronectin type III domain containing 3): involved in, ISO; IEA
- Mdga1 (MAM domain containing glycosylphosphatidylinositol anchor 1): involved in, IEA; ISO
- Taok2 (TAO kinase 2): involved in, ISO
- Pcdh8 (protocadherin 8): involved in, ISO; IEA
- Mapk14 (mitogen-activated protein kinase 14): involved in, EXP (occurs in glutamatergic synapse; occurs in hippocampal formation) PMID:17988630; IDA (occurs in glutamatergic synapse; occurs in hippocampal formation) PMID:17988630; IEP (occurs in glutamatergic synapse; occurs in hippocampal formation) PMID:17988630; IMP (occurs in glutamatergic synapse; occurs in hippocampal formation) PMID:17988630
- Magi2 (membrane associated guanylate kinase, WW and PDZ domain containing 2): involved in, ISO
- Mdga2 (MAM domain containing glycosylphosphatidylinositol anchor 2): involved in, IDA (occurs in glutamatergic synapse; occurs in hippocampal formation) PMID:27608760; IDA (occurs in GABA-ergic synapse; occurs in hippocampal formation) PMID:27608760; IMP (occurs in glutamatergic synapse; occurs in hippocampal formation) PMID:27608760; IMP (occurs in GABA-ergic synapse; occurs in hippocampal formation) PMID:27608760
